Small Placenta MP:0004259
Mus musculus, Enrichr library MGI Mammalian Phenotype Level 4 2024

Set type: genes associated with a phenotype
Resource: http://www.informatics.jax.org/

Genes (58):
- Ada (adenosine deaminase)
- Ago2 (argonaute RISC catalytic subunit 2)
- Akt1 (Akt serine/threonine kinase 1)
- Amot (angiomotin)
- Arid1a (AT-rich interaction domain 1A)
- Atp11a (ATPase, class VI, type 11A)
- Birc6 (baculoviral IAP repeat-containing 6)
- Braf (B-Raf proto-oncogene, serine/threonine kinase)
- C3 (complement component 3)
- Ccdc134 (coiled-coil domain containing 134)
- Cert1 (ceramide transporter 1)
- Chm (CHM Rab escort protein)
- Cul4b (cullin 4B)
- Ddx3x (DEAD box helicase 3, X-linked)
- Egfr (epidermal growth factor receptor)
- Ehmt2 (euchromatic histone lysine N-methyltransferase 2)
- Elavl1 (ELAV like RNA binding protein 1)
- Elp1 (elongator complex protein 1)
- Epcam (epithelial cell adhesion molecule)
- Ern1 (endoplasmic reticulum to nucleus signalling 1)
- Fbxl12 (F-box and leucine-rich repeat protein 12)
- Fgg (fibrinogen gamma chain)
- Fryl (FRY like transcription coactivator)
- Fzr1 (fizzy and cell division cycle 20 related 1)
- G6pdx (glucose-6-phosphate dehydrogenase X-linked)
- Gab1 (growth factor receptor bound protein 2-associated protein 1)
- Gjb3 (gap junction protein, beta 3)
- Gjc1 (gap junction protein, gamma 1)
- Grb10 (growth factor receptor bound protein 10)
- H13 (histocompatibility 13)
- Hsd17b2 (hydroxysteroid (17-beta) dehydrogenase 2)
- Igf2 (insulin-like growth factor 2)
- Jup (junction plakoglobin)
- Kcnq1ot1 (KCNQ1 overlapping transcript 1)
- Llgl2 (LLGL2 scribble cell polarity complex component)
- Map2k1 (mitogen-activated protein kinase kinase 1)
- Mest (mesoderm specific transcript)
- Hgf (hepatocyte growth factor)
- Met (met proto-oncogene, receptor tyrosine kinase)
- Npm1 (nucleophosmin 1)
- Nsdhl (NAD(P) dependent steroid dehydrogenase-like)
- Pcgf6 (polycomb group ring finger 6)
- Peg10 (paternally expressed 10)
- Pgp (phosphoglycolate phosphatase)
- Psph (phosphoserine phosphatase)
- Raf1 (Raf1 proto-oncogene, serine/threonine kinase)
- Rapgef2 (Rap guanine nucleotide exchange factor (GEF) 2)
- Rgcc (regulator of cell cycle)
- Rictor (RPTOR independent companion of MTOR, complex 2)
- Rpgrip1l (Rpgrip1-like)
- Senp2 (SUMO/sentrin specific peptidase 2)
- Snx13 (sorting nexin 13)
- Ssr3 (signal sequence receptor, gamma)
- Stk11 (serine/threonine kinase 11)
- Tex19.1 (testis expressed gene 19.1)
- Tlk2 (tousled-like kinase 2 (Arabidopsis))
- Utf1 (undifferentiated embryonic cell transcription factor 1)
- Vps4b (vacuolar protein sorting 4B)
